microRNA set: PIH1D3
Species: Homo sapiens
Database: miEAA, miRTarBase mature

microRNAs (2):
hsa-miR-148b-3p hsa-miR-591
